Organism: Mus musculus
Source: Gene Ontology annotations
Aspect: cellular component
Evidence codes: IBA biological aspect of ancestor; IEA electronic annotation; ISO sequence orthology; ISS sequence or structural similarity

Genes annotated directly (6):
- Cog2 (component of oligomeric golgi complex 2): part of, IBA; ISO; IEA
- Cog4 (component of oligomeric golgi complex 4): part of, IBA; ISO
- Cog1 (component of oligomeric golgi complex 1): part of, IEA; ISO
- Cdc42 (cell division cycle 42): part of, IEA; ISO
- Cog3 (component of oligomeric golgi complex 3): part of, ISS; IBA; ISO
- Tmem115 (transmembrane protein 115): colocalizes with, ISS; IEA; ISO

Genes annotated directly: part of, IEA; IBA; ISO (4):
Cog5, Cog6, Cog7, Cog8

GO term: COG complex
A multisubunit tethering complex of the CATCHR family (complexes associated with tethering containing helical rods) that has a role in tethering vesicles to the Golgi prior to fusion. Composed of 8 subunits COG1-8.
Identifier: GO:0017119
Synonyms: conserved oligomeric Golgi complex; Golgi transport complex
Parent terms: is a vesicle tethering complex; part of Golgi apparatus
